Organism: Homo sapiens
Source: LncTarD

Negatively regulated targets (1):
- AR (androgen receptor): Prostate cancer, post-transcriptional level, cell proliferation(+); PMID 31221168

Targets, other relation (3):
- EZH2 (enhancer of zeste 2 polycomb repressive complex 2 subunit): Urinary bladder cancer, interact with protein, self-renewal(+);chemoresistance(+);prognosis; PMID 30397178
- HNRNPK (heterogeneous nuclear ribonucleoprotein K): Urinary bladder cancer, interact with protein, self-renewal(+);chemoresistance(+);prognosis; PMID 30397178
- SOX2 (SRY-box transcription factor 2): Urinary bladder cancer, DNA methylation, self-renewal(+);chemoresistance(+);prognosis; PMID 30397178

Regulator (lncRNA or gene): LNC-LBCS (lncRNA bladder and prostate cancer suppressor, hnRNPK interacting)
